Compound: clioquinol
Species: Homo sapiens
Database: DSigDB
Evidence: ChEMBL activity

Targets (10):
- TP53 (tumor protein p53): Potency 7943.3 nM
- HTT (huntingtin): Potency 10000.0 nM
- EHMT2 (euchromatic histone lysine methyltransferase 2): Potency 3981.1 nM; Potency 35481.3 nM
- KDM4E (lysine demethylase 4E): Potency 14125.4 nM
- OPRK1 (opioid receptor kappa 1): IC50 5790.0 nM
- MAPK1 (mitogen-activated protein kinase 1): Potency 12589.3 nM
- ALDH1A1 (aldehyde dehydrogenase 1 family member A1): Potency 25118.9 nM
- KDM4A (lysine demethylase 4A): Potency 79432.8 nM
- CYP1A2 (cytochrome P450 family 1 subfamily A member 2): AC50 31.62 nM
- BAZ2B (bromodomain adjacent to zinc finger domain 2B): Potency 39810.7 nM
